netrin receptor activity
Xenopus tropicalis, Gene Ontology annotations

Combining with a netrin signal and transmitting the signal from one side of the membrane to the other to initiate a change in cell activity.

Identifier: GO:0005042
Parent terms: is a transmembrane signaling receptor activity
Aspect: molecular function
Evidence codes: IBA biological aspect of ancestor; IEA electronic annotation

Genes annotated directly: enables, IEA; IBA (4):
- unc5c (unc-5 netrin receptor C)
- unc5b (unc-5 netrin receptor B)
- unc5d (unc-5 netrin receptor D)
- unc5a (unc-5 netrin receptor A)
